# protein folding in endoplasmic reticulum

Organism: Xenopus tropicalis
Source: Gene Ontology annotations
Aspect: biological process
Evidence codes: IBA biological aspect of ancestor; IEA electronic annotation

A protein folding process that takes place in the endoplasmic reticulum (ER). Secreted, plasma membrane and organelle proteins are folded in the ER, assisted by chaperones and foldases (protein disulphide isomerases), and additional factors required for optimal folding (ATP, Ca2+ and an oxidizing environment to allow disulfide bond formation).

Genes annotated directly (5):
- dnajc10 (DnaJ heat shock protein family (Hsp40) member C10): acts upstream of or within, IEA
- ero1b (endoplasmic reticulum oxidoreductase beta): acts upstream of or within, IEA | involved in, IBA
- dnajc3 (DnaJ heat shock protein family (Hsp40) member C3): involved in, IBA
- XB22063322 (provisional ortholog of DnaJ heat shock protein family (Hsp40) member C3): involved in, IBA
- ero1a (endoplasmic reticulum oxidoreductase alpha): acts upstream of or within, IEA

Identifier: GO:0034975
Synonyms: oxidative protein folding; protein folding in ER
Parent terms: is a protein folding
